Organism: Homo sapiens
Source: MSigDB 2026.2.Hs, GO biological process

Members (119):
TFF1, CLPSL2, HRH2, CHIT1, PGC, TFF3, SI, CCK, PTGER3, LIMA1, CHRM3, NPC1, IL10RA, KCNQ1, SERPINA3, PNLIPRP2, AKR1D1, HIP1R, FABP2, UCN3, FOLH1, VSIG1, NPSR1, ABCG8, HEPH,
CRACD, SLC52A3, CD36, AKR1C1, F11R, SLC4A9, IL17A, SST, SLC26A7, MDK, STK39, MUC2, UCN2, HAMP, GKN1, LDLR, PIR, LEP, SLC2A5, MUC4, SOX9, RBP4, ASAH2, SCT, COPA,
EPB41, SOAT2, NR1H3, AQP5, OPRK1, TMEM237, PRSS3, SLC5A1, NMU, ADRA2A, PPARGC1A, STATH, NOD2, FGF10, LPCAT3, SLC22A5, SLC26A6, NPC1L1, CLDN15, OXT, NPPC, MUC6, AQP1, TJP2, LRCOL1,
CLDN2, AMY2A, CHRM5, WNK3, PRAP1, CAPN9, CLPS, TFF2, CLPSL1, PNLIP, PBLD, GHRL, TLR9, PLS1, ABCG5, EZR, DAO, NR1I2, VIL1, TIFAB, HSPB1, STRAP, SLC46A1, ENPP7, DRD2,
GHSR, NPR2, CYP8B1, DCANP1, CEL, CYP39A1, CHIA, NEUROD1, SLC35G1, UGCG, MUC13, CHRM1, AKR1C2, PPP3CA, NEUROG1, SLC13A2, INAVA, HTR4, TLR4

Set: GOBP_DIGESTION
digestion
Exact source: GO:0007586
